Organism: Homo sapiens
Source: ChEA3 tissue library, muscle
Content: genes co-expressed with the factor in samples of this tissue

Co-expressed genes (300):
COMMD8, TXNDC9, SNX6, EIF2S1, NIPA2, RPP40, RARS1, MRPL17, GSKIP, SRPRB, PWP1, UTP14A, GNG10, SFT2D1, RALB, JRKL, EIF2S2, ANKRD49, PLRG1, M6PR, DIMT1, DTD1, ATG3, SDAD1, PSMA4,
ATPSCKMT, NME1, MYL12B, LSM1, MRTO4, PSMG1, UBLCP1, PDZD11, SMIM15, C5orf15, VCF1, ACTL6A, NIFK, EBNA1BP2, WDR46, ZUP1, TMCO1, PAK1IP1, C1GALT1C1, TARS1, ZMPSTE24, NIP7, JKAMP, ENOPH1, CCT5,
TOR1A, PSMA1, CYB5B, DCAF13, ARFGAP3, GOLT1B, CMPK1, ERLEC1, TMEM267, MPHOSPH6, ABCE1, ZDHHC6, ARPC3, POP1, FASTKD3, UFM1, TM2D2, FKBPL, LTV1, STT3A, PPP2R3C, KYAT3, SRP54, NANP, OSTF1,
ETF1, SUMO1, NEDD8, ACTR3, TMEM50A, PIGK, BRMS1, IKBIP, LEO1, SERPINB8, TMED2, FAM3C, BLOC1S2, TAF9, ARPC5, CDC123, FTSJ1, RABIF, GTPBP4, PUM3, RIOK1, DCUN1D5, ARL1, MCTS1, TRUB1,
XRN2, GTF2E2, C14orf119, ABRACL, MGAT2, COMMD5, SLC35B3, BFAR, APTX, SSR3, OAT, CHMP5, COA4, ORMDL2, SEC23B, SSB, UTP3, NAT1, GTF2H1, MCTS2, GLT8D1, REXO2, TAF1B, GTF2H3, PINX1,
ARF6, TMX3, BOLA2B, RDH11, METTL4, C8orf48, STX2, RAN, UXT, CLIC1, YIPF5, ZFP69B, HYLS1, TRAPPC3, EMC7, ARFIP1, RECQL, COMMD2, ADSS2, ZNF287, ANXA1, VAMP7, VPS26A, SDF2, EXTL2,
POLR3F, PDCL, CETN2, ZBED11, SELENOF, S100A16, OSCP1, MINPP1, C10orf88, TMA16, NCBP2, ARPC4, DERA, INTS13, DNAJC8, RBM45, VIPAS39, TMX1, MAK16, MEA1, GOSR2, STX12, POLR1F, CISD2, VAMP3,
TIPRL, CAAP1, VEPH1, SEC13, LDAH, ARL3, TIGAR, YIPF1, ANAPC13, PPIB, SEC11A, PPIL1, NIPSNAP3A, ECE2, EIF5A2, DUSP14, LRRC59, SRP72, OSTC, FAS, FICD, CDK2AP1, SSR2, PRELID3B, ABITRAM,
DCTD, MSANTD3, DYNC1I2, FAM32A, RAP1GDS1, BBS7, EIPR1, PDCD10, PPIH, TWF1, SLC9B2, GLRX3, EIF6, MED8, DYNLL1, MSL3B, ANXA5, TXNDC12, CHAC2, GSS, UAP1, CYB561D2, POLR1C, CALU, MBLAC2,
PSMB4, AP1S1, CDK7, DOLK, BZW1, ACSL4, SELENOT, IFT74, AAGAB, AVEN, RNASEH1, SEC61B, ORC5, GOLGA5, SNRPB2, BBS12, ZFP69, TMEM208, YWHAB, VPS25, TRIT1, PSME2, CASP3, ARF4, UNC50,
EIF3M, DTD2, SLC71A2, TLCD1, ATP6V0E1, MED19, ZNF354A, MED31, HPF1, ZNF625-ZNF20, CAPZA1, MYO1B, PSMA5, RBMX2, JAGN1, SSR1, ARPC1A, GNG12, NARS1, AZI2, CD58, GNPNAT1, APH1B, GDI2, CCDC137,
ECHDC1, C11orf98, RBBP9, NSDHL, YAE1, DAXX, PPIA, GMPPA, RPE, SPART, MAGOHB, CREB3, PIGV, COPB1, ERLIN1, PNO1, SERF2, MANEA, SLC39A6, BCAP31, POMP, DERL2, TSLIG3A, CDC42, CEP15

Transcription factor: ZNF239 (zinc finger protein 239)
